autosomal recessive nonsyndromic deafness 107
Danio rerio, Alliance of Genome Resources disease annotations

An autosomal recessive nonsyndromic deafness that has material basis in compound heterozygous mutation in the WBP2 gene on chromosome 17q25.

Identifier: DOID:0080262
Synonyms: autosomal recessive deafness 107; DFNB107; HEARING LOSS, AUTOSOMAL RECESSIVE 107; WBP2-RELATED CONDITION
Parent terms: is a autosomal recessive nonsyndromic deafness
Evidence codes: IEA electronic annotation

Associated genes (1):
- wbp2 (WW domain binding protein 2): implicated via orthology, IEA based on WBP2 (Hsa)
